# Eastern equine encephalitis virus E1 protein

Organism: Homo sapiens
Source: Enrichr library Virus-Host PPI P-HIPSTer 2020
Set type: human proteins that interact, or are predicted to interact, with a virus or viral protein
Resource: http://phipster.org/

Genes (13):
STAT3 YWHAE YWHAZ SRC STAT1 FN1 GRB2 YWHAG YWHAQ YWHAB ITGA4 VCAM1 YWHAH
